Organism: Escherichia coli K-12
Source: Gene Ontology annotations
Aspect: biological process
Evidence codes: IBA biological aspect of ancestor

Genes annotated directly (1):
- mazG (nucleoside triphosphate pyrophosphohydrolase): involved in, IBA

GO term: UTP catabolic process
The chemical reactions and pathways resulting in the breakdown of UTP, uridine (5'-)triphosphate.
Identifier: GO:0046052
Synonyms: UTP breakdown; UTP catabolism; UTP degradation; UTP hydrolysis
Parent terms: is a nucleoside triphosphate catabolic process; is a pyrimidine ribonucleoside triphosphate catabolic process; is a pyrimidine ribonucleotide catabolic process; is a UTP metabolic process
